Organism: Rattus norvegicus
Source: miEAA, GO Annotations indirect mature

microRNAs (4):
- rno-miR-133a-3p
- rno-miR-150-5p
- rno-miR-290
- rno-miR-342-3p

microRNA set: regulation of presynaptic cytosolic calcium ion concentration (GO:0099509)
